# Astrocyte, Retina

Organism: Mus musculus
Source: CellMarker 2.0
Tissue: Retina
Condition: normal

Marker genes (4):
- Pax2 (paired box 2): experiment (PMID 31170999, 31625146)
- Rlbp1 (retinaldehyde binding protein 1): experiment (PMID 30886411)
- S100b (S100 protein, beta polypeptide, neural): experiment (PMID 31170999, 31625146)
- Gfap (glial fibrillary acidic protein): experiment (PMID 30886411)

Cell Ontology: CL:0000127
Papers: Scalable analysis of cell-type composition from single-cell transcriptomics using deep recurrent learning. Nature methods 2019 (PMID 30886411) | Reactive microglia and IL1β/IL-1R1-signaling mediate neuroprotection in excitotoxin-damaged mouse retina. Journal of neuroinflammation 2019 (PMID 31170999) | Clarin-1 expression in adult mouse and human retina highlights a role of Müller glia in Usher syndrome. The Journal of pathology 2019 (PMID 31625146)
